# PANC0813

Organism: Homo sapiens
Source: Harmonizome dataset DepMap CRISPR Gene Dependency
Set type: cell line
Association: gene-cell line associations by sensitivity of cell line to gene knockdown
Measurement: relative cell proliferation

Pancreatic Adenocarcinoma cell line (Cancer Dependency Map)

Genes (493):
ANGEL1, TBPL1, WDFY2, PLEK2, PIH1D1, SLC12A7, FLVCR2, TMC1, CFL2, TMED8, ID2, INO80C, AGO2, NKX2-8, JKAMP, DPCD, ZNF644, CHST6, AGR2, CDCA2, FBXL18, DTD2, CCNT2, HECTD2, TMEM88,
DPP10, CHST9, KCNK5, TCEA1, BSCL2, TMEM132A, GXYLT1, KCTD1, DIO2, RGS6, HELLS, ZNF226, SLC35D4, CHRAC1, CABIN1, OR52B6, BOD1L1, FBXL20, CLN6, RBM26, GSTZ1, TTR, SCGB1A1, ATL3, IFNL2,
KRTAP4-4, DOCK5, ORMDL2, HSD17B4, WIZ, CDH1, FAM204A, PCNX1, PRKG2, TECRL, GOLPH3L, ST6GALNAC5, CABLES1, ASB16, TRAM1L1, GPIHBP1, ZNF250, OR10G2, LRRC75B, PPP1R14D, KLF3, RNASE3, DPP8, OR7D2, NEK9,
GML, OR4D10, ADAM20, LRRC42, LRRC74A, KCNRG, DSG3, EHMT1, KAT14, COCH, ADCK5, RMDN3, CD1E, SNX20, SLC25A18, FOXH1, MPZL2, TMPRSS12, DNAAF5, PRXL2A, CHRNA6, UBN1, C16orf90, TTC36, BRMS1L,
FERMT1, CCL23, CARF, ATF6B, RAF1, MCM8, VASH1, ACOX1, COL11A1, SAXO4, TOP1MT, GJB1, PHF20, OR10G3, USP4, XAGE2, DENND3, GPS2, BOLA1, SCN2A, SLC35G3, LAMA3, ENTPD5, MPPE1, TMUB2,
GLYR1, NCOR2, B3GNT3, NT5C3B, LAMB2, KRTAP10-1, SACK1H, RCC2, OR10K2, ACYP1, TRAPPC9, SIVA1, GZMH, CYP27C1, ACTN1, MKRN2, TIPE3, ECRG4, CNP, ANKRD30B, SRPK1, PEX6, SHISA5, C2CD4A, ACTR5,
SCN4B, HLA-DQA1, SHF, YAF2, RND1, CKM, ABCC3, B3GNT2, LALBA, MAGT1, OR52L1, VPS36, CMTM4, STAB1, MYO19, ABCB1, FAM114A2, NAXE, KRTAP21-2, GNAI3, AP3M2, CSNK2A1, RXRB, ZBTB43, PEX10,
TSNARE1, SOCS5, DLG5, IFIH1, THRAP3, RNF125, PEX13, CXCR3, BCAR1, DLL4, GPATCH2L, KRTAP29-1, DRC12, ZP1, OSBPL6, FAM91A1, IVD, KIF27, FMNL3, NUDT11, CES5A, PRAMEF11, IFNL3, CEP250, DNAJB14,
DDRGK1, GPATCH8, IFITM10, TMA7, PPP2R5A, MZT2B, RNF112, PTBP2, SYT6, TCF7, SYNE2, TAF15, SLK, PNMA1, MANBAL, CASKIN2, ZNF573, ACOT6, NPC1, ZNF227, USP1, BAZ1A, FGFR1OP2, ABCD1, RAB3IL1,
LYZL6, PLA2G4F, HTR2C, NSFL1C, ZC3H4, PPP2R5E, SPIRE1, KRTAP3-3, PSENEN, GPR176, LMAN1L, ZNF526, KRTAP13-3, CEL, UBXN1, HNF1B, MORF4L1, IST1, KIF21A, OR2AE1, SLC35G6, PRKAR2A, GALC, KDM5A, CDK5RAP3,
OR5B3, ZNF101, POTEF, SAMD4A, NRBF2, CWC27, PEX12, TNR, ALDH6A1, POLR2M, BIN2, ZNF792, VAV2, CDV3, FBXO30, HIGD1B, SNRPN, ACVR1C, TCEA3, SREK1IP1, KIR3DL1, TMEM47, CFAP43, SUPT3H, ANKRD54,
ITPR2, INTS13, UNC13C, SCGB3A2, CCT6B, AGBL4, ZDHHC20, PIGB, LRRK2, PHF23, MGAT2, IFNA17, ADCY7, CLCA2, POF1B, DHX29, GSTO1, CAPRIN2, MACF1, KATNA1, CRACD, TMEM276, COIL, ACOT4, VRTN,
SYNGR2, PTPN21, MAP1A, MS4A3, CSKMT, DUXA, ACTC1, ZNF285, C11orf91, LRIG2, RAD23B, ARF3, STK10, JPT1, USP18, SCRT1, TNRC6B, CDKL3, CBX3, TNRC18, CATSPERQ, ZC2HC1A, KRT31, ABHD3, TIMM17B,
SCP2, MAD1L1, PPY, ZNF627, TRAPPC2L, DHX35, SQLE, KRTAP23-1, ACP6, PEX5, GLIS2, MTAP, SLC25A52, RNF186, DRD3, PPHLN1, TEAD4, TAGLN2, TFAP2D, TAAR8, KIAA1143, RBM12, RNASE4, WDCP, FIBIN,
RDH13, CAPN1, NACAD, NUDT10, GPR65, PEX2, MEA1, TTC29, THEMIS2, JTB, USP3, CCNT1, EPB41, ZBTB40, FAM169A, UPK1A, CDK2AP2, ZBTB7A, RBM12B, CNPY2, RFX5, ANKMY1, BID, PLAAT5, KRT15,
RGS20, ATP5MC1, CAMKV, LY6E, LY75, SLC7A6, MEP1B, CAPNS1, SPANXN5, MTCH2, AKAP6, STRN3, CCDC74A, ASPRV1, ZHX1, GFRA4, CHRNA2, OR10A5, DNAL1, KRTAP4-8, SLC22A9, MACROH2A2, ERP29, ARL4D, TXNIP,
RP9, UAP1, TFPT, DNAJB6, G3BP2, PRDX3, MAPK15, TAF11, UCHL5, FUT8, SLTM, CSNK1G1, NELL2, TP53I3, SIN3B, VEZF1, KLHL10, OLFM3, RAB43, RTN3, TSPAN11, PPM1F, NEBL, ITPKA, INTS10,
SLC31A2, SPINT1, RPL41, TANGO2, MFRP, FNDC8, TMT1A, TAF13, GATM, SLC16A5, RCN1, PLEKHH3, RBM33, PMM2, AGO3, SP110, NSUN7, OR1L3, LYPLA1, ELOF1, SGPP1, TAAR1, ACOT11, KRT2, SLC33A2,
SGCE, CMTR2, CD80, GPR137, AP3B1, IGF2BP2, H2BC18, NFRKB, PEX16, ZBTB32, POC5, NCALD, STAT5A, OR4B1, KRTAP10-3, UFC1, VDR, SYNPO2L, SLC10A1, SALL2, ZCCHC13, METRN, TMEM79, SEC14L4, BAD,
WDFY4, FBP2, TMC2, GIP, HLA-DPA1, NFIL3, ABHD5, IL2RB, PRMT9, GNPNAT1, BICD1, METTL15, APOM, LGALS7B, AHNAK, NUMB, C17orf58, DNTTIP1

Link: https://depmap.org/portal/cell_line/ACH-000417
